Organism: Homo sapiens
Source: Harmonizome dataset Achilles Cell Line Gene Essentiality Profiles
Set type: cell line
Association: gene-cell line associations by sensitivity of cell line to gene knockdown
Measurement: relative cell proliferation

Increased fitness (121):
- TBX5 (T-box transcription factor 5)
- PAPPA2 (pappalysin 2)
- NME6 (NME/NM23 nucleoside diphosphate kinase 6)
- OR52W1 (olfactory receptor family 52 subfamily W member 1)
- SNAPC1 (small nuclear RNA activating complex polypeptide 1)
- ADI1 (acireductone dioxygenase 1)
- CBX6 (chromobox 6)
- PRF1 (perforin 1)
- SLCO1B7 (solute carrier organic anion transporter family member 1B7 (putative))
- ZMAT2 (zinc finger matrin-type 2)
- TERF1 (telomeric repeat binding factor 1)
- DNAJB11 (DnaJ heat shock protein family (Hsp40) member B11)
- WNK3 (WNK lysine deficient protein kinase 3)
- SKIL (SKI like proto-oncogene)
- CELA1 (chymotrypsin like elastase 1)
- DDX31 (DEAD-box helicase 31)
- TWIST2 (twist family bHLH transcription factor 2)
- SLC27A6 (solute carrier family 27 member 6)
- POP7 (POP7 ribonuclease P/MRP subunit)
- TUSC3 (tumor suppressor candidate 3)
- MTREX (Mtr4 exosome RNA helicase)
- HMGB1 (high mobility group box 1)
- KARS1 (lysyl-tRNA synthetase 1)
- HOXC13 (homeobox C13)
- LARS1 (leucyl-tRNA synthetase 1)
- CRYBB2 (crystallin beta B2)
- DLD (dihydrolipoamide dehydrogenase)
- TNK2 (tyrosine kinase non receptor 2)
- KIR2DL1 (killer cell immunoglobulin like receptor, two Ig domains and long cytoplasmic tail 1)
- KIR2DL4 (killer cell immunoglobulin like receptor, two Ig domains and long cytoplasmic tail 4)
- EXOSC1 (exosome component 1)
- VTA1 (vesicle trafficking 1)
- LAMB3 (laminin subunit beta 3)
- GRAP2 (GRB2 related adaptor protein 2)
- BMP2 (bone morphogenetic protein 2)
- CSE1L (chromosome segregation 1 like)
- RAB7A (RAB7A, member RAS oncogene family)
- EIF3G (eukaryotic translation initiation factor 3 subunit G)
- IFNA6 (interferon alpha 6)
- EIF2B2 (eukaryotic translation initiation factor 2B subunit beta)
- DDX21 (DExD-box helicase 21)
- DHRS4L1 (dehydrogenase/reductase 4 like 1 (pseudogene))
- H2AC20 (H2A clustered histone 20)
- CAPN9 (calpain 9)
- TRMT1 (tRNA methyltransferase 1)
- RNF40 (ring finger protein 40)
- PIP5K1C (phosphatidylinositol-4-phosphate 5-kinase type 1 gamma)
- FECH (ferrochelatase)
- CENPN (centromere protein N)
- NOCT (nocturnin)
- TMEM9 (transmembrane protein 9)
- TPMT (thiopurine S-methyltransferase)
- OGT (O-linked N-acetylglucosamine (GlcNAc) transferase)
- FUBP1 (far upstream element binding protein 1)
- SF3B2 (splicing factor 3b subunit 2)
- TAOK1 (TAO kinase 1)
- TCN2 (transcobalamin 2)
- OLFML2B (olfactomedin like 2B)
- ZNF460 (zinc finger protein 460)
- IFI16 (interferon gamma inducible protein 16)
- IVD (isovaleryl-CoA dehydrogenase)
- GMPS (guanosine monophosphate synthase)
- RNPS1 (RNA binding protein with serine rich domain 1)
- BCHE (butyrylcholinesterase)
- LILRA3 (leukocyte immunoglobulin like receptor A3)
- EIF5A (eukaryotic translation initiation factor 5A)
- H2AC16 (H2A clustered histone 16)
- CLASRP (CLK4 associating serine/arginine rich protein)
- LRCH4 (leucine rich repeats and calponin homology domain containing 4)
- FOXL2 (forkhead box L2)
- OXSR1 (oxidative stress responsive kinase 1)
- PREB (prolactin regulatory element binding)
- EXOSC2 (exosome component 2)
- GTF2A1 (general transcription factor IIA subunit 1)
- PAQR5 (progestin and adipoQ receptor family member 5)
- GRINA (glutamate ionotropic receptor NMDA type subunit associated protein 1)
- PARP14 (poly(ADP-ribose) polymerase family member 14)
- AFG3L1P (AFG3 like matrix AAA peptidase subunit 1, pseudogene)
- EIF6 (eukaryotic translation initiation factor 6)
- NELL2 (neural EGFL like 2)
- RNASE4 (ribonuclease A family member 4)
- PPWD1 (peptidylprolyl isomerase domain and WD repeat containing 1)
- CAP2 (cyclase associated actin cytoskeleton regulatory protein 2)
- RNASE8 (ribonuclease A family member 8)
- ZNF576 (zinc finger protein 576)
- HRG (histidine rich glycoprotein)
- RPL7 (ribosomal protein L7)
- MMP14 (matrix metallopeptidase 14)
- OR51F2 (olfactory receptor family 51 subfamily F member 2)
- AHR (aryl hydrocarbon receptor)
- C4BPB (complement component 4 binding protein beta)
- MATN3 (matrilin 3)
- EDF1 (endothelial differentiation related factor 1)
- ZNF484 (zinc finger protein 484)
- RBM22 (RNA binding motif protein 22)
- POU2F3 (POU class 2 homeobox 3)
- RPS6 (ribosomal protein S6)
- LIMD1 (LIM domain containing 1)
- DNAJA3 (DnaJ heat shock protein family (Hsp40) member A3)
- ZNF556 (zinc finger protein 556)
- ZNF490 (zinc finger protein 490)
- FYN (FYN proto-oncogene, Src family tyrosine kinase)
- SPOCK3 (SPARC (osteonectin), cwcv and kazal like domains proteoglycan 3)
- GRB10 (growth factor receptor bound protein 10)
- RPS9 (ribosomal protein S9)
- ELP4 (elongator acetyltransferase complex subunit 4)
- CCNB1 (cyclin B1)
- PRPF38B (pre-mRNA processing factor 38B)
- SEC62 (SEC62 preprotein translocation factor)
- PSMD1 (proteasome 26S subunit, non-ATPase 1)
- ECHS1 (enoyl-CoA hydratase, short chain 1)
- CHGA (chromogranin A)
- RPS13 (ribosomal protein S13)
- DGKH (diacylglycerol kinase eta)
- CAD (carbamoyl-phosphate synthetase 2, aspartate transcarbamylase, and dihydroorotase)
- MELTF (melanotransferrin)
- H2AC25 (H2A clustered histone 25)
- CRY1 (cryptochrome circadian regulator 1)
- FIP1L1 (factor interacting with PAPOLA and CPSF1)
- DMAP1 (DNA methyltransferase 1 associated protein 1)
- SLC7A10 (solute carrier family 7 member 10)

Decreased fitness (110):
IDH2, COL11A1, HBG1, PRDX3, SHBG, SGPP2, CAMK4, CCL24, HOMEZ, GCLC, NIN, NQO2, NDST3, TAS1R2, HACL1, IRX6, EPS15, SSBP2, SLIT2, RPS6KC1, AGAP5, STX1B, TRPC3, SEPHS1, PHLPP2,
CLCN1, FOXI1, OR2B2, SULT1C4, ZCCHC13, PPRC1, GFUS, MLEC, MTHFD2, SYNPR, ALG1L2, S100A4, IL21, TP73, SPRY4, DHTKD1, MOB4, TFB1M, GH1, GDF11, SLC13A1, SNRPA1, ZNF362, GALNT13, MAPK9,
UHRF2, FGD1, PPP1R14C, AGAP6, KCNT2, SEMA5A, ZZEF1, MAP2K6, BST1, TAF1A, ADAM28, UBQLN1, MUL1, BPGM, DRP2, AP4S1, FPGT, GLE1, MNT, UGDH, PIP4K2C, LIPE, CYP21A2, RHPN1, ADAMTS1,
COG2, PDCD6IP, TRIM36, PIK3R2, EPRS1, LRP12, B3GAT2, SOS2, GUSBP1, MEST, NOTCH3, RANBP9, RHAG, IMPG2, NAALAD2, GRIN1, SPTLC1, ZNF566, CYB5A, FAM13A, FCGBP, RABL3, MS4A4A, GK2, AADAT,
ZBTB24, OTX2, TAS2R20, TRIM24, SPOCK1, GUSBP4, ZNF79, DCHS2, PIK3R6, FCRL5

Gene set: HS766T
Human pancreatic cancer cell line. (BRENDA Tissue and Enzyme Source Ontology, BTO_0003267)
